# UDP-alpha-D-glucose metabolic process

Organism: Homo sapiens
Source: Gene Ontology annotations
Aspect: biological process
Evidence codes: IBA biological aspect of ancestor; IDA direct assay; IEA electronic annotation; IMP mutant phenotype; ISS sequence or structural similarity; TAS traceable author statement

The chemical reactions and pathways involving UDP-alpha-D-glucose, a substance composed of alpha-D-glucose in glycosidic linkage with uridine diphosphate.

Genes annotated directly (3):
- ENTPD5 (ectonucleoside triphosphate diphosphohydrolase 5): acts upstream of positive effect, ISS
- GALT (galactose-1-phosphate uridylyltransferase): involved in, IDA PMID:27005423
- UGP2 (UDP-glucose pyrophosphorylase 2): involved in, IDA PMID:22132858; IMP PMID:31820119; IDA PMID:8354390; IDA PMID:8631325; 3 more

Further genes annotated to more specific terms (2):
- UGGT1 (UDP-glucose glycoprotein glucosyltransferase 1)
- UGGT2 (UDP-glucose glycoprotein glucosyltransferase 2)

Identifier: GO:0006011
Synonyms: UDP-glucose metabolism
Parent terms: is a nucleotide-sugar metabolic process
Child terms with annotated genes: UDP-glucosylation (2)
